# e1

Organism: Pristionchus pacificus
Source: WormBase anatomy annotations

pharyngeal epithelial cell, type 1.

Genes expressed here (1):
- Ppa-nas-6: WBPaper00066305

Identifier: WBbt:0003718
Parent terms: is a pharyngeal epithelial cell; part of procorpus
